microRNA set: ureteric bud morphogenesis (GO:0060675)
Species: Homo sapiens
Database: miEAA, GO Annotations indirect mature

microRNAs (4):
hsa-miR-190a-3p, hsa-miR-5011-5p, hsa-miR-5580-3p, hsa-miR-6083
